Organism: Gallus gallus
Source: Gene Ontology annotations
Aspect: cellular component
Evidence codes: IBA biological aspect of ancestor; IEA electronic annotation

Genes annotated directly (4):
- GLRA1 (glycine receptor alpha 1): is active in, IBA; IEA
- GLRA3 (glycine receptor alpha 3): is active in, IBA; IEA
- GLRB (glycine receptor beta): is active in, IBA; IEA
- HSPA8 (heat shock protein family A (Hsp70) member 8): is active in, IEA

GO term: glycinergic synapse
A synapse that uses glycine as a neurotransmitter.
Identifier: GO:0098690
Parent terms: is a synapse
